Gene set: graft versus host disease
Species: Homo sapiens
Database: Harmonizome dataset GAD Gene-Disease Associations
Set type: disease
Association: gene-disease associations curated from genetic association studies
Measurement: genetic association by data aggregation from genome-wide association and other genetic association studies

Genes (21):
KIR2DS5, KIR2DL4, IL10, IL1B, TGFB1, KIR2DL1, IL1RN, TNF, KIR2DS1, KIR2DS3, IL6, FCGR2A, KIR3DL2, CTLA4, KIR2DL2, IFNG, IL4, IL1A, CCR5, KIR2DL3, KIR3DL1
